# HSC-4 cell

Organism: Homo sapiens
Source: Enrichr library Tissue Protein Expression from ProteomicsDB
Set type: proteins with high abundance in a cell line or tissue by mass spectrometry
Resource: https://www.proteomicsdb.org/

Genes (301):
ABCB10, ACTB, ACVR2A, ADCK5, ADRM1, ADTRP, ALG12, ALG6, ANKRD22, ANO5, AP3B2, AP5B1, ARCN1, ATM, ATP5MG, ATP6V0A2, B4GALT2, BAG6, BAZ1A, BCAR3, BCCIP, BCORP1, BLNK, BMP2K, BMPR2,
BRAT1, BTC, BZW2, CCNQ, CCR5, CCT4, CDC14B, CDCA8, CDR2, CEP164, CERS3, CHCHD6, CHD6, CNNM1, CNOT1, COG2, COG4, COL17A1, COPB2, COPG2, COXFA4, CTNNA2, CTSD, CXCL11, CYBA,
CYP4Z2P, DARS1, DDX3X, DDX5, DHRS7C, DIDO1, DLAT, DLST, DMD, DMRTC2, DNAAF5, DNAJA1, DOC2B, DOCK11, DSE, DSP, DSTN, DUSP15, DUT, DYM, DYNC2H1, EIF2AK1, EIF2B4, EIF2S1, ELMO1,
ENTPD5, EPHA7, ERH, ESYT2, EXOC2, EXOC6, EXOC7, FAAH, FAM27D1, FANCD2, FANCI, FAR1, FASTKD5, FBXL18, FIBP, FIRRM, FITM2, FKBPL, FNDC5, FOCAD, GABRE, GAN, GBP6, GCNT2P1, GEMIN4,
GEMIN5, GLT8D1, GPR20, GRK3, GTF2I, HAS3, HEATR1, HEATR5B, HERC1, HPGD, HSPH1, IGF1R, IL33R, INCENP, INF2, INS, INTS1, INTS4, INTS5, INTS7, INVS, IQGAP3, ITGB4, ITPR3, KARS1,
KDELR2, KIAA0040, KLHL6, KNTC1, KRT13, KRT15, KRT4, KTN1, L3MBTL1, L3MBTL4, LCMT2, LETM1, LIMK1, LRP1, LRRC41, MACF1, MAP2K5, MAP3K11, MAP3K4, MAP4K2, MARCKS, MARK1, MAU2, MBOAT1, MED1,
MED24, MELK, MGST3, MKRN4P, MLX, MNAT1, MRPL27, MS4A7, MYBBP1A, MYOF, NBEAL1, NCAPD3, NCAPG2, NDUFA13, NDUFA5, NDUFB1, NDUFB9, NDUFS2, NEB, NF1, NIBAN3, NLRX1, NOA1, NONO, NR1I3,
NUP155, NXF1, OAS2, OR2AJ1, OR5AC1, OSBPL3, OSBPL8, OSR2, OTOG, OXA1L, P2RY4, P4HB, PCDHGA12, PCNX3, PDHB, PEX11B, PFAS, PGM2, PHKB, PIGK, PKP1, PLEKHG7, PLPP6, PNPLA6, POLD1,
POLD3, POLRMT, POSTN, PPP1R9A, PRKAB2, PRKACB, PRR23E, PSMA5, PSMD1, PSME4, PTAR1, QARS, R3HCC1, RAB10, RAB14, RAB1B, RANBP6, RBM39, RGL2, RHBDD2, RIC8A, RIN1, RPAP1, RPL19, RPL35,
RPS24, RPS26, RPS3A, RPS6, RRP12, RXRG, SACK1C, SACK1D, SAMD9, SAMHD1, SDAD1, SEC11A, SEC24B, SEC24C, SERPINB1, SFPQ, SIGLEC8, SIGMAR1, SIK3, SLC25A17, SLC25A35, SLC27A3, SLC28A3, SLC30A10, SLC35D3,
SLC44A3, SLC61A1, SLC6A17, SLK, SMC4, SNTB2, SPCS2, SPG11, SPSB4, ST7, STAT3, STEAP1, STK16, STOM, SUCLA2, TBC1D5, TBKBP1, TEC, TEX264, THBS1, TLCD1, TLN1, TM4SF20, TMEM161A, TMEM164,
TMEM179, TMEM97, TMPRSS9, TNFAIP2, TNFRSF10D, TOR4A, TRBC2, TRIB2, TRIM29, TTC14, UCP3, UGGT1, UNC93B1, USP34, UTP20, VPREB1, VPS50, VPS52, VPS53, VRK2, WLS, YIPF3, ZFYVE26, ZNF10, ZNF222,
ZNF469
